GO term: maturation of LSU-rRNA
Species: Candida parapsilosis CDC317
Database: Gene Ontology annotations
Description: Any process involved in the maturation of a precursor Large SubUnit (LSU) ribosomal RNA (rRNA) molecule into a mature LSU-rRNA molecule.
Identifier: GO:0000470
Parent terms: is a rRNA processing; part of ribosomal large subunit biogenesis
Child terms with annotated genes: maturation of LSU-rRNA from tricistronic rRNA transcript (SSU-rRNA, 5.8S rRNA, LSU-rRNA) (1)
Aspect: biological process
Evidence codes: IEA electronic annotation

Genes annotated directly (1):
- RPF2 (rRNA-binding ribosome biosynthesis protein): acts upstream of or within, IEA

Further genes annotated to more specific terms (1):
CPAR2_107470
